U251 Mitochondria Unclassified 30609389
Homo sapiens, Enrichr library SubCell BarCode

Set type: proteins located in a subcellular compartment
Resource: http://www.subcellbarcode.org/

Genes (64):
- CGN (cingulin)
- NME3 (NME/NM23 nucleoside diphosphate kinase 3)
- MAGI1 (membrane associated guanylate kinase, WW and PDZ domain containing 1)
- KRT2 (keratin 2)
- CMC1 (C-X9-C motif containing 1)
- POSTN (periostin)
- NEK2 (NIMA related kinase 2)
- SLC25A37 (solute carrier family 25 member 37)
- ARMC1 (armadillo repeat containing 1)
- CCDC15 (coiled-coil domain containing 15)
- PALS1 (protein associated with LIN7 1, MAGUK p55 family member)
- DLG1 (discs large MAGUK scaffold protein 1)
- ACOX2 (acyl-CoA oxidase 2)
- ABHD18 (abhydrolase domain containing 18)
- SNTB2 (syntrophin beta 2)
- SMIM20 (small integral membrane protein 20)
- CDK17 (cyclin dependent kinase 17)
- ARHGAP23 (Rho GTPase activating protein 23)
- XBP1 (X-box binding protein 1)
- KLF7 (KLF transcription factor 7)
- PLEKHG1 (pleckstrin homology and RhoGEF domain containing G1)
- PPP1R9B (protein phosphatase 1 regulatory subunit 9B)
- PPDPF (pancreatic progenitor cell differentiation and proliferation factor)
- KRT77 (keratin 77)
- SPATA7 (spermatogenesis associated 7)
- HK1 (hexokinase 1)
- CCDC112 (coiled-coil domain containing 112)
- NIN (ninein)
- SPOCD1 (SPOC domain containing 1)
- UQCC2 (ubiquinol-cytochrome c reductase complex assembly factor 2)
- PALS2 (protein associated with LIN7 2, MAGUK p55 family member)
- CEP120 (centrosomal protein 120)
- ARID5A (AT-rich interaction domain 5A)
- ATPSCKMT (ATP synthase c subunit lysine N-methyltransferase)
- CLPB (ClpB family mitochondrial disaggregase)
- ERBIN (erbb2 interacting protein)
- PKP4 (plakophilin 4)
- SLC25A32 (solute carrier family 25 member 32)
- KIF26B (kinesin family member 26B)
- MIGA2 (mitoguardin 2)
- NUMB (NUMB endocytic adaptor protein)
- CTNNAL1 (catenin alpha like 1)
- CEP152 (centrosomal protein 152)
- SIPA1L1 (signal induced proliferation associated 1 like 1)
- SCO2 (synthesis of cytochrome C oxidase 2)
- BCL2L1 (BCL2 like 1)
- DZIP1L (DAZ interacting zinc finger protein 1 like)
- CHCHD4 (coiled-coil-helix-coiled-coil-helix domain containing 4)
- BNIP3L (BCL2 interacting protein 3 like)
- CBY1 (chibby 1, beta catenin antagonist)
- LORICRIN (loricrin cornified envelope precursor protein)
- HEMK1 (HemK methyltransferase 1, mitochondrial release factors N(5)-glutamine)
- GUF1 (GTP binding elongation factor GUF1)
- MTPAP (mitochondrial poly(A) polymerase)
- STXBP6 (syntaxin binding protein 6)
- F13A1 (coagulation factor XIII A chain)
- DZIP1 (DAZ interacting zinc finger protein 1)
- EPN2 (epsin 2)
- JCAD (junctional cadherin 5 associated)
- COQ8B (coenzyme Q8B)
- SYNPO (synaptopodin)
- THBS4 (thrombospondin 4)
- LZTS1 (leucine zipper tumor suppressor 1)
- MMP19 (matrix metallopeptidase 19)
